Gene set: MBD-like
Species: Drosophila melanogaster
Database: FlyEnrichr library GO Biological Process 2018
Set type: genes annotated to a Gene Ontology biological process

Genes (50):
Su(z)2 Rbf2 Nelf-E cyc HDAC1 slp1 tsh CG14655 Mnt E2f1 chn eve en CG7691 CG12236 Nelf-A emc CG1620 E2f2 mirr vnd drm Caf1-55 HGTX CG1529
TfAP-2 shn l(2)gd1 net abd-A Dsp1 Spt5 mip40 oc CG32767 Blimp-1 lbe kis E(spl)mdelta-HLH CG10631 Psc HHEX hkb tio MTA1-like ind cic E(spl)mgamma-HLH NC2beta Rh6
